NSG2
Homo sapiens, miEAA, miRTarBase mature

microRNAs (13):
- hsa-miR-505-5p
- hsa-miR-3928-5p
- hsa-miR-335-5p
- hsa-miR-6732-3p
- hsa-miR-181a-2-3p
- hsa-miR-4254
- hsa-miR-127-5p
- hsa-miR-504-5p
- hsa-miR-6806-3p
- hsa-miR-4286
- hsa-miR-1225-3p
- hsa-miR-4308
- hsa-miR-3943
